Enteropeptidase (TMPRSS15)
Therapeutic Target Database, patented-recorded target

Gene: TMPRSS15
Synonyms: Transmembrane protease serine 15; TMPRSS15; Serine protease 7; Enterokinase
Class: Peptidase
EC number: EC 3.4.21.9
Function: Responsible for initiating activation of pancreatic proteolytic proenzymes (trypsin, chymotrypsin and carboxypeptidase A). It catalyzes the conversion of trypsinogen to trypsin which in turn activates other proenzymes including chymotrypsinogen, procarboxypeptidases, and proelastases.

Drugs by highest clinical status
Patented: US9024044, 62 (inhibitor); US9346821, B-42 (inhibitor); US9346821, A-20 (inhibitor); US9346821, B-13 (inhibitor); US8609715, A-1 (inhibitor); US8609715, A-26 (inhibitor); US9024044, 4 (inhibitor); US8609715, B-61 (inhibitor); US9024044, 3 (inhibitor); US9024044, 1 (inhibitor); US9024044, 2 (inhibitor)
